# telomeric heterochromatin assembly

Organism: Homo sapiens
Source: miEAA, miRPathDB GO Biological process mature

microRNAs (1):
hsa-miR-34a-5p
